Hepatoblastoma
Homo sapiens, Enrichr library Jensen DISEASES

Set type: genes associated with a disease
Resource: http://diseases.jensenlab.org/

Genes (11):
ABLIM2, RNF169, SLC67A1-AS, GTSE1, SELENOI, ZDHHC11B, OR5I1, MIR7-3HG, GPC3, KLHL22, ABLIM3
